# stress granule assembly

Organism: Homo sapiens
Source: Harmonizome dataset GO Biological Process Annotations 2025
Set type: biological process
Association: gene-biological process associations from curated gene annotations
Measurement: association by literature curation

The aggregation, arrangement and bonding together of proteins and RNA molecules to form a stress granule. (Gene Ontology, GO_0034063)

Genes (26):
- ANG (angiogenin)
- ATXN2 (ataxin 2)
- ATXN2L (ataxin 2 like)
- BICD1 (BICD cargo adaptor 1)
- C9orf72 (C9orf72-SMCR8 complex subunit)
- CIRBP (cold inducible RNA binding protein)
- CSDE1 (cold shock domain containing E1)
- DAZAP2 (DAZ associated protein 2)
- DDX3X (DEAD-box helicase 3 X-linked)
- DDX6 (DEAD-box helicase 6)
- DYNC1H1 (dynein cytoplasmic 1 heavy chain 1)
- EIF2S1 (eukaryotic translation initiation factor 2 subunit alpha)
- FMR1 (fragile X messenger ribonucleoprotein 1)
- G3BP1 (G3BP stress granule assembly factor 1)
- G3BP2 (G3BP stress granule assembly factor 2)
- GRB7 (growth factor receptor bound protein 7)
- LSM14A (LSM14A mRNA processing body assembly factor)
- MAPT (microtubule associated protein tau)
- OGFOD1 (2-oxoglutarate and iron dependent oxygenase domain containing 1)
- PRRC2C (proline rich coiled-coil 2C)
- RPS23 (ribosomal protein S23)
- TIA1 (TIA1 cytotoxic granule associated RNA binding protein)
- UBAP2L (ubiquitin associated protein 2 like)
- YTHDF1 (YTH N6-methyladenosine RNA binding protein F1)
- YTHDF2 (YTH N6-methyladenosine RNA binding protein F2)
- YTHDF3 (YTH N6-methyladenosine RNA binding protein F3)

Link: http://amigo.geneontology.org/amigo/term/GO:0034063
